Compound: PD217027
Species: Homo sapiens
Database: Probes & Drugs

Targets (4):
- HTR1A (5-hydroxytryptamine receptor 1A): biochemical pActivity 6.44
- HTR2C (5-hydroxytryptamine receptor 2C): biochemical pActivity 5.84
- HTR2B (5-hydroxytryptamine receptor 2B): biochemical pActivity 5.84
- HTR2A (5-hydroxytryptamine receptor 2A): biochemical pActivity 5.84
